Organism: Caenorhabditis elegans
Source: Gene Ontology annotations
Aspect: molecular function
Evidence codes: IBA biological aspect of ancestor

Genes annotated directly (1):
- phdh-1: enables, IBA

GO term: phosphoglycerate dehydrogenase activity
Catalysis of the reaction: 3-phosphoglycerate + NAD+ = 3-phosphohydroxypyruvate + NADH + H+.
Identifier: GO:0004617
Parent terms: is a oxidoreductase activity, acting on the CH-OH group of donors, NAD or NADP as acceptor
